# Usher syndrome type 2C

Organism: Caenorhabditis elegans
Source: Alliance of Genome Resources disease annotations
Evidence codes: IEA electronic annotation

An Usher syndrome type 2 that has material basis in homozygous or compound heterozygous mutation in the ADGRV1 gene on chromosome 5q14.

Associated genes (1):
- abts-1 (Anion exchange protein): implicated via orthology, IEA based on Slc4a7 (Mmu)

Identifier: DOID:0110839
Synonyms: USH2C; Usher syndrome IIC; Usher Syndrome, Type IIC
Parent terms: is a digenic disease; is a Usher syndrome type 2
